Organism: Drosophila melanogaster
Source: FlyBase phenotype annotations (phenotypic class, or the anatomical structure affected)

Genes whose perturbation gives this phenotype (18):
- ari-1 (ariadne 1): ari-1<3747> (somatic clone) PMID:10880484
- ben (bendless): ben<1> PMID:8182464; ben<1> PMID:8394720
- cno (canoe): cno<mis1> PMID:10639730
- Cnx99A (Calnexin 99A): Cnx99A<1> PMID:16423697
- ktub (king tubby): ktub<115-4> (conditional) PMID:23228091
- Lrpprc2 (Leucine-rich pentatricopeptide repeat containing 2): Lrpprc2<E> (adult stage, progressive, somatic clone, conditional) PMID:26176594; Lrpprc2<A> (adult stage, progressive, somatic clone, conditional) PMID:26176594
- ninaE (neither inactivation nor afterpotential E): ninaE<ΔAsn20> PMID:10811808; ninaE<1> PMID:7751943; ninaE<17> PMID:9245510; 14 more
- ninaG (ninaG): ninaG<P330> PMID:15640158
- norpA (no receptor potential A): norpA<EE5> PMID:11086989
- oc (ocelliless): oc<uvi> PMID:12967559
- ort (ora transientless): ort<unspecified> PMID:1569127; ort<1> PMID:2004416; ort<1> PMID:8885197
- Rab6 (Rab6): Rab6<Q71L.ninaE> PMID:9685396
- rdgA (retinal degeneration A): rdgA<unspecified> PMID:1569127
- rdgB (retinal degeneration B): rdgB<9> PMID:2296574; rdgB<T59E.ninaE> PMID:9334340; rdgB<su100> PMID:9927463; 1 more
- rdgB::Rnor\Pitpna: rdgB::Rnor\Pitpna<ninaE.PM> PMID:9334340
- rdgC (retinal degeneration C): rdgC<306> PMID:11086990
- Su(rdgB)116 (Su(rdgB)116): Su(rdgB)116<116> PMID:9927463
- ttk (tramtrack): ttk<1> PMID:8504931

Phenotype: rhabdomere R1
Any rhabdomere (FBbt:00004212) that is part of some photoreceptor cell R1 (FBbt:00004213).
Identifier: FBbt:00004214
Parent terms: is a rhabdomere of eye photoreceptor cell; part of photoreceptor cell R1
